Organism: Homo sapiens
Source: Enrichr library Rare Diseases AutoRIF ARCHS4 Predictions
Set type: genes associated with a disease
Resource: https://amp.pharm.mssm.edu/geneshot/

Genes (200):
STOX2, SHC3, NLGN2, MVB12B, PRRC2B, CASK, ZNF704, GUCY1A2, LRP2, POU3F3, NRCAM, KIF1A, DST, NUAK1, ZYG11B, DCLK1, CLASP1, FZD3, TLN2, ZFYVE9, EPB41L1, NRXN1, ARNT2, TJP1, CDON,
AGPAT4, AKAP6, ANK2, EPB41L5, ZCCHC14, PREPL, MAGI1, SEPTIN3, EXOC6B, PSD3, LRP6, PTPRS, SCN8A, FMNL2, SNAP91, CHL1, PDZD4, COL4A5, AFF4, EXTL3, RAPGEF5, GTF2IP4, ROBO1, AFDN, ARHGAP21,
WDFY3, GNAO1, KIF1B, NF1, VANGL2, FGFR1, ENAH, GRIN2B, CLIP3, SLC22A23, ATP9A, DENND2A, FGFR2, EPB41L3, CORO2B, SCD5, DOCK4, BMPR2, RAP2A, DYNC1H1, HIPK2, PANK3, CTNNB1, ACSS3, CLASP2,
CDH2, MYEF2, DYNC1LI2, LONRF2, KCNA2, TENM3, DNAAF9, LRRN1, CTNND2, BACE1, SPAG9, TANC2, HS6ST1, DAB2IP, RABGAP1, KDM5B, NEO1, ATRN, MAP2, ADGRB2, GPR37, ZIC1, EFNB2, TMOD2, NYAP1,
TAOK1, ITSN1, ADGRL3, YWHAG, MACF1, PHLPP1, SYT11, DLG5, FAM168A, SECISBP2L, DLG4, APP, PIK3C2A, PTK2, CADM4, GPRC5B, CHD7, NCAM1, TMEFF1, KAZN, SCRN1, TNKS, ARHGAP35, KIF21A, PTPRK,
FAM131B, DOCK1, APLP2, PEG10, MYH10, KCNQ2, B3GAT1, SPTAN1, MTCL2, CDC42BPB, NAV2, PTPRD, SCARB2, USP22, SPTBN1, WASF3, CTNND1, ADCY1, CADM2, RBFOX2, ZMIZ1, PEG3, SMARCA1, PTPRG, PLCB1,
TRIM2, SDC2, PTPN13, RGL1, ENC1, TENM4, CAMSAP2, PHLDB1, MAP4K4, DCHS1, SLC22A17, CADM3, APLP1, DCLK2, GRIA2, SPIN1, SORT1, FAT3, MTURN, KALRN, PAFAH1B1, SH3PXD2B, TTYH3, ZNF532, MPDZ,
DOCK3, DTNA, KCNQ3, MAP1A, INPP5F, CELSR2, NCKAP1, ABAT, MEGF10, ABI2, SLC1A2, RP3-403A15.5, MEGF8, QKI, FRAS1, ADGRL2, RASAL2, SASH1, AGAP1, SESTD1, AKT3, KIF3C, CLIP2, GALNT17, NFASC

Set: Fetal brain disruption sequence
